Organism: Homo sapiens
Source: Human Phenotype Ontology gene annotations

Genes with this phenotype in their diseases (3):
- MEFV (MEFV innate immunity regulator, pyrin): Sweet syndrome (ORPHA:3243, very frequent)
- PTPN6 (protein tyrosine phosphatase non-receptor type 6): Sweet syndrome (ORPHA:3243, very frequent)
- LDHA (lactate dehydrogenase A): Glycogen storage disease due to lactate dehydrogenase M-subunit deficiency (ORPHA:284426, occasional)

Phenotype: Predominantly dermal neutrophilic infiltrate
Collection of neutrophils in the dermis.
Identifier: HP:0031236
Parent terms: is a Neutrophilic infiltration of the skin
